Pyelonephritis
Homo sapiens, Human Phenotype Ontology gene annotations

An inflammation of the kidney involving the parenchyma of kidney, the renal pelvis and the kidney calices.

Identifier: HP:0012330
Parent terms: is a Nephritis

Genes with this phenotype in their diseases (24):
- ALDH18A1 (aldehyde dehydrogenase 18 family member A1): Autosomal dominant cutis laxa (ORPHA:90348, occasional)
- ALG5 (ALG5 dolichyl-phosphate beta-glucosyltransferase): Autosomal dominant polycystic kidney disease (ORPHA:730, occasional)
- ALG9 (ALG9 alpha-1,2-mannosyltransferase): Autosomal dominant polycystic kidney disease (ORPHA:730, occasional)
- BICC1 (BicC family RNA binding protein 1): Autosomal dominant polycystic kidney disease (ORPHA:730, occasional)
- BNC2 (basonuclin zinc finger protein 2): Posterior urethral valve (ORPHA:93110, occasional)
- CFI (complement factor I): complement factor I deficiency (OMIM:610984)
- CHASERR (CHD2 adjacent suppressive regulatory RNA): neurodevelopmental disorder with dysmorphic facies, absent speech and ambulation, and brain abnormalities (OMIM:621012, 1/1)
- DNAJB11 (DnaJ heat shock protein family (Hsp40) member B11): Autosomal dominant polycystic kidney disease (ORPHA:730, occasional)
- EFEMP2 (EGF-like fibulin extracellular matrix protein 2): Autosomal recessive cutis laxa type 1 (ORPHA:90349, occasional)
- ELN (elastin): Autosomal dominant cutis laxa (ORPHA:90348, occasional)
- FBLN5 (fibulin 5): Autosomal dominant cutis laxa (ORPHA:90348, occasional); Autosomal recessive cutis laxa type 1 (ORPHA:90349, occasional)
- GANAB (glucosidase II alpha subunit): Autosomal dominant polycystic kidney disease (ORPHA:730, occasional)
- HOXA13 (homeobox A13): hand-foot-genital syndrome (OMIM:140000, 1/1)
- IFT140 (intraflagellar transport 140): Autosomal dominant polycystic kidney disease (ORPHA:730, occasional)
- KCTD1 (potassium channel tetramerization domain containing 1): scalp-ear-nipple syndrome (OMIM:181270, 1/15); Scalp-ear-nipple syndrome (ORPHA:2036, occasional)
- LTBP1 (latent transforming growth factor beta binding protein 1): Autosomal recessive cutis laxa type 1 (ORPHA:90349, occasional)
- MED12 (mediator complex subunit 12): cholestasis-pigmentary retinopathy-cleft palate syndrome (OMIM:301068, 1/4)
- MYH11 (myosin heavy chain 11): megacystis-microcolon-intestinal hypoperistalsis syndrome 2 (OMIM:619351, 1/1)
- NEK8 (NIMA related kinase 8): Autosomal dominant polycystic kidney disease (ORPHA:730, occasional)
- PKD1 (polycystin 1, transient receptor potential channel interacting): Autosomal dominant polycystic kidney disease (ORPHA:730, occasional)
- PKD2 (polycystin 2, transient receptor potential cation channel): Autosomal dominant polycystic kidney disease (ORPHA:730, occasional)
- PPP2R5C (protein phosphatase 2 regulatory subunit B'gamma): Houge-Janssens syndrome 4 (OMIM:621185, 1/1)
- XDH (xanthine dehydrogenase): xanthinuria type I (OMIM:278300)
- ZMYM3 (zinc finger MYM-type containing 3): intellectual developmental disorder, X-linked 112 (OMIM:301111, 1/1)

Genes in whose patients this phenotype was looked for and not seen (1):
- ATP6V1B1 (ATPase H+ transporting V1 subunit B1): renal tubular acidosis, distal, 2, with progressive sensorineural hearing loss (OMIM:267300, 0/1)
